Trait: blood urea nitrogen amount
Species: Homo sapiens
Database: Rat Genome Database Vertebrate Trait annotations
Description: The proportion, quantity, or volume of nitrogen, in the form of urea, in whole blood, serum, or plasma; commonly used to measure renal function.
Identifier: VT:0005265
Synonyms: blood urea nitrogen measurement
Parent terms: is a blood molecular composition trait
Evidence codes: ISO sequence orthology

Genes annotated directly (1):
- NR4A1 (nuclear receptor subfamily 4 group A member 1): ISO PMID:24722447
